Gene set: histone deacetylase activity
Species: Homo sapiens
Database: Harmonizome dataset GO Molecular Function Annotations 2023
Description: Catalysis of the reaction: histone N6-acetyl-L-lysine + H2O = histone L-lysine + acetate. This reaction represents the removal of an acetyl group from a histone, a class of proteins complexed to DNA in chromatin and chromosomes. (Gene Ontology, GO_0004407)
Link: http://amigo.geneontology.org/amigo/term/GO:0004407
Set type: molecular function
Association: gene-molecular function associations from curated gene annotations
Measurement: association by literature curation

Genes (19):
- HDAC1 (histone deacetylase 1)
- HDAC10 (histone deacetylase 10)
- HDAC11 (histone deacetylase 11)
- HDAC2 (histone deacetylase 2)
- HDAC3 (histone deacetylase 3)
- HDAC4 (histone deacetylase 4)
- HDAC5 (histone deacetylase 5)
- HDAC6 (histone deacetylase 6)
- HDAC8 (histone deacetylase 8)
- HDAC9 (histone deacetylase 9)
- MIER1 (MIER1 transcriptional regulator)
- MIER2 (MIER family member 2)
- MIER3 (MIER family member 3)
- SIRT1 (sirtuin 1)
- SIRT2 (sirtuin 2)
- SIRT3 (sirtuin 3)
- SIRT4 (sirtuin 4)
- SIRT6 (sirtuin 6)
- SUDS3 (SIN3A corepressor complex component SDS3)
